Organism: Homo sapiens
Source: Harmonizome dataset HPO Gene-Disease Associations
Set type: phenotype
Association: gene-phenotype associations by mapping disease genes to disease phenotypes
Measurement: association by data aggregation

Genes (1668):
A2ML1, AAAS, ABAT, ABCA1, ABCA12, ABCA4, ABCA5, ABCB6, ABCC6, ABCC8, ABCC9, ABCD3, ABCD4, ABHD5, ACADS, ACADSB, ACAN, ACE, ACO2, ACOX1, ACP5, ACSL4, ACTA1, ACTB, ACTG1,
ACTG2, ACTN1, ACVR1, ACVRL1, ACY1, ADA, ADA2, ADAM17, ADAMTS10, ADAMTS18, ADAMTS2, ADAMTSL2, ADAR, ADAT3, ADCY5, ADGRV1, ADK, ADNP, ADSL, AFF2, AGA, AGGF1, AGL, AGPAT2, AGRN,
AGT, AGTR1, AHCY, AHDC1, AHI1, AICDA, AIMP1, AIP, AIPL1, AIRE, AKT1, AKT3, ALDH18A1, ALDH3A2, ALDOA, ALG1, ALG11, ALG13, ALG3, ALMS1, ALOX12B, ALOXE3, ALPL, ALS2, ALX1,
ALX3, ALX4, AMACR, AMELX, AMELY, AMER1, AMMECR1, AMPD2, ANK1, ANKH, ANKRD11, ANKRD55, ANO3, ANO5, ANOS1, ANTXR1, ANTXR2, AP1S1, AP1S2, AP3B1, AP4B1, AP4E1, AP4M1, AP4S1, APC,
APCDD1, APOB, APOE, APTX, AR, ARFGEF2, ARHGAP31, ARID1A, ARID1B, ARL13B, ARL2BP, ARL6, ARMC5, ARNT2, ARSB, ARSL, ARVCF, ARX, ASAH1, ASCL1, ASNS, ASPA, ASPH, ASPM, ASPNAT,
ASXL1, ATIC, ATM, ATN1, ATOH7, ATP10A, ATP13A2, ATP1A3, ATP2A2, ATP2C1, ATP6V0A2, ATP7A, ATP7B, ATPAF2, ATR, ATRIP, ATRX, ATXN3, AUH, AVP, AXIN2, B3GALNT2, B3GALT6, B3GAT3, B3GLCT,
B3GNT1, B4GALT1, B4GALT7, B9D1, B9D2, BAG3, BANF1, BAZ1B, BBIP1, BBS1, BBS10, BBS12, BBS2, BBS4, BBS5, BBS7, BBS9, BCAP31, BCOR, BCR, BCS1L, BDNF, BEST1, BIN1, BLM,
BLNK, BMP1, BMP15, BMP2, BMP4, BMPER, BMS1, BPNT2, BRAF, BRCA2, BRIP1, BRWD3, BSCL2, BTK, BUB1, BUB1B, BUB3, C12orf57, C1R, C2CD3, C4A, CA2, CA4, CAMKMT, CAMTA1,
CANT1, CAPN3, CARD14, CARD9, CASK, CAT, CAV1, CAV3, CBL, CBS, CC2D1A, CC2D2A, CCBE1, CCDC22, CCDC39, CCDC40, CCDC8, CCN2, CCND2, CCNQ, CCR6, CD19, CD247, CD40LG, CD79A,
CD79B, CD81, CD96, CDC6, CDC73, CDH1, CDH23, CDH3, CDHR1, CDK5RAP2, CDKL5, CDKN1C, CDON, CDT1, CEP135, CEP152, CEP290, CEP41, CEP57, CEP63, CERKL, CERS3, CFAP298, CFAP418, CFI,
CFL2, CHD7, CHKB, CHL1, CHMP1A, CHN1, CHRM3, CHRNA1, CHRNA7, CHRNB1, CHRND, CHRNE, CHRNG, CHST14, CHST3, CHSY1, CHUK, CIB2, CIITA, CILK1, CITED2, CLCF1, CLCN7, CLDN1, CLEC7A,
CLIP2, CLP1, CLPP, CLRN1, CNBP, CNGA1, CNGB1, CNNM4, CNTN1, CNTN4, COG1, COG4, COG6, COL10A1, COL11A1, COL11A2, COL17A1, COL18A1, COL1A1, COL1A2, COL27A1, COL2A1, COL3A1, COL4A1, COL5A1,
COL5A2, COL6A1, COL6A2, COL6A3, COL7A1, COL9A1, COL9A2, COL9A3, COLEC11, COMT, COQ9, COX15, COX4I2, COX7B, CP, CPAP, CPLANE1, CPT2, CR2, CRB1, CRBN, CREBBP, CRH, CRKL, CRLF1,
CRPPA, CRTAP, CRX, CRYAA, CRYAB, CSF3R, CSPP1, CTC1, CTCF, CTDP1, CTLA4, CTNNB1, CTNND2, CTNS, CTSA, CTSC, CTSD, CTSK, CUL4B, CUL7, CXCR4, CYB5R3, CYBA, CYBB, CYFIP1,
CYP1B1, CYP24A1, CYP26B1, CYP27A1, CYP27B1, CYP2R1, CYP4F22, D2HGDH, DBH, DCAF17, DCHS1, DCLRE1C, DCTN1, DDB2, DDC, DDHD2, DDR2, DDX11, DDX59, DEAF1, DES, DGUOK, DHCR24, DHCR7, DHDDS,
DHFR, DHODH, DIS3L2, DKC1, DLAT, DLD, DLG3, DLL3, DLX3, DMP1, DMPK, DNA2, DNAAF1, DNAAF11, DNAAF19, DNAAF2, DNAAF3, DNAAF4, DNAAF5, DNAI1, DNAI2, DNAL1, DNM1L, DNM2, DNMT3A,
DNMT3B, DOCK6, DOCK7, DOCK8, DOK7, DOLK, DPAGT1, DPM1, DPM2, DPP6, DPYD, DPYS, DRC1, DRC2, DRD2, DSC3, DSE, DSG4, DSP, DSPP, DST, DUOX2, DUOXA2, DUSP6, DUX4,
DYM, DYNC1H1, DYNC2H1, DYNC2I1, DYNC2I2, DYRK1A, EARS2, EBP, ECE1, ECEL1, ECM1, EDA, EDA2R, EDAR, EDARADD, EDN1, EDN3, EDNRB, EFEMP2, EFNB1, EFTUD2, EHMT1, EIF2AK3, EIF2B1, EIF2B2,
EIF2B3, EIF2B4, EIF2B5, EIF4A3, ELAC2, ELANE, ELN, ELOVL4, ELP1, EMD, EMG1, ENAM, ENG, EOGT, EP300, EPG5, EPHX1, EPHX2, EPOR, EPS8L3, ERBB3, ERCC1, ERCC2, ERCC3, ERCC4,
ERCC5, ERCC6, ERCC6L2, ERCC8, ERF, ERLIN2, ESCO2, ETFA, ETFB, ETFDH, EVC, EVC2, EWSR1, EXOSC3, EXT1, EXT2, EYA1, EYS, EZH2, F10, F13A1, F2, F5, F7, FAM111A,
FAM161A, FAM20A, FAM20C, FANCA, FANCB, FANCC, FANCD2, FANCE, FANCF, FANCG, FANCI, FANCL, FANCM, FARS2, FAS, FAT4, FBLN5, FBN1, FBN2, FBXL4, FBXO31, FCGR3A, FERMT1, FERMT3, FEZF1,
FGA, FGB, FGD1, FGF10, FGF17, FGF20, FGF23, FGF3, FGF5, FGF8, FGF9, FGFR1, FGFR2, FGFR3, FGG, FH, FHL1, FIG4, FKBP10, FKBP14, FKRP, FKTN, FLCN, FLII, FLNA,
FLNB, FLRT3, FLVCR2, FMR1, FNBP4, FOS, FOXC1, FOXC2, FOXE1, FOXE3, FOXG1, FOXL2, FOXP2, FOXRED1, FRAS1, FREM1, FREM2, FRG1, FSCN2, FSHR, FTL, FTO, FTSJ1, FUCA1, FUZ,
G6PC1, G6PC3, GAA, GABRD, GAD1, GALNS, GALNT3, GAN, GATA1, GATA2, GATA4, GATA5, GATA6, GBA1, GCDH, GCH1, GCK, GCM2, GDF1, GDF2, GDF3, GDF5, GDF6, GDNF, GFAP,
GFI1B, GFM1, GFPT1, GGCX, GH1, GHR, GJA1, GJA5, GJB2, GJB3, GJB4, GJB6, GJC2, GK, GLA, GLB1, GLE1, GLI2, GLI3, GLUL, GLYCTK, GMPPA, GMPPB, GNAI3, GNAL,
GNAQ, GNAS, GNE, GNPAT, GNPTAB, GNPTG, GNRH1, GNS, GORAB, GP1BA, GP1BB, GP6, GP9, GPC3, GPC4, GPC6, GPSM2, GPX4, GRHL3, GRIA3, GRIP1, GSC, GTF2H5, GTF2I, GTF2IRD1,
GUCA1B, GUCY2D, GUSB, H19, HBA1, HBA2, HBB, HCCS, HCFC1, HDAC4, HDAC6, HDAC8, HDAC9, HEPACAM, HERC2, HES7, HESX1, HEXB, HGD, HGSNAT, HHAT, HIBCH, HIC1, HIRA, HLA-B,
HLA-DPB1, HLA-DQB1, HLA-DRB1, HLCS, HMGA2, HMGB3, HMX1, HNF1B, HOXA2, HOXB1, HOXD13, HPGD, HPS1, HPS6, HPSE2, HR, HRAS, HS6ST1, HSD17B4, HSPD1, HSPG2, HUWE1, HYAL1, HYDIN, HYLS1,
IBA57, ICOS, IDH3B, IDS, IDUA, IER3IP1, IFIH1, IFITM5, IFT122, IFT140, IFT172, IFT27, IFT43, IFT80, IGBP1, IGF1, IGF1R, IGF2, IGHM, IGLL1, IHH, IKBKG, IL10, IL11RA, IL12RB2,
IL17F, IL17RA, IL17RD, IL1RAPL1, IL1RN, IL21R, IL23R, IL2RA, IL2RB, IL2RG, IL36RN, IL7R, IMPDH1, IMPG2, INPP5E, INPPL1, INS, INSR, IQCB1, IRF5, IRF6, IRX5, ITCH, ITGA2B, ITGA6,
ITGA8, ITGB2, ITGB3, ITGB4, ITK, IYD, JAG1, JAK2, JAK3, JAM3, JUP, KANSL1, KAT6B, KBTBD13, KCNAB2, KCNE5, KCNJ1, KCNJ11, KCNJ13, KCNJ2, KCNJ8, KCNK9, KCNQ1OT1, KCNT1, KCTD1,
KCTD7, KDM5C, KDM6A, KIF11, KIF1A, KIF22, KIF2A, KIF5C, KIF7, KIFBP, KISS1, KISS1R, KIT, KIZ, KL, KLHL41, KLHL7, KLK4, KLLN, KMT2A, KMT2D, KNL1, KPTN, KRAS, KRT14,
KRT16, KRT17, KRT4, KRT5, KRT6A, KRT6B, KRT71, KRT74, KRT81, KRT83, KRT85, KRT86, L1CAM, L2HGDH, LAMA3, LAMB1, LAMB3, LAMC2, LAMTOR2, LARGE1, LARP7, LBR, LCA5, LDLR, LEMD3,
LETM1, LFNG, LHX1, LHX3, LHX4, LIAS, LIFR, LIG4, LIMK1, LINS1, LIPH, LIPN, LMBR1, LMBRD1, LMNA, LMX1B, LPAR6, LPL, LRAT, LRBA, LRP2, LRP4, LRP5, LRPPRC, LRRC8A,
LRRK2, LTBP2, LTBP3, LTBP4, LTC4S, LYST, LZTFL1, MAFB, MAGEL2, MAK, MAMLD1, MAN1B1, MAN2B1, MANBA, MAP2K1, MAP2K2, MAPK1, MAPT, MASP1, MATR3, MBD5, MBTPS2, MCFD2, MCM4, MCOLN1,
MCPH1, MECP2, MED12, MED17, MEF2C, MEFV, MEGF10, MEGF8, MEIS2, MEN1, MEOX1, MERTK, MESP2, METTL23, MFN2, MFRP, MGAT2, MGME1, MGP, MID1, MID2, MIPOL1, MIR17HG, MITF, MKKS,
MKS1, MLC1, MLH1, MLPH, MMACHC, MMP1, MMP13, MMP14, MMP2, MMP20, MOCS1, MOCS2, MOGS, MPC1, MPDZ, MPL, MPLKIP, MPST, MRPS16, MRPS22, MS4A1, MSH2, MSH6, MSX1, MSX2,
MT-CO1, MT-CO2, MT-CO3, MT-ND1, MT-ND4, MT-ND5, MT-ND6, MT-TF, MT-TH, MT-TL1, MT-TQ, MT-TS1, MT-TS2, MT-TW, MTFMT, MTHFR, MTM1, MTMR2, MTRFR, MUSK, MVK, MYBPC1, MYCN, MYD88, MYH3,
MYH7, MYH8, MYH9, MYO7A, MYOT, NAA10, NAGA, NAGLU, NALCN, NBAS, NBEAL2, NBN, NCF1, NCF2, NCF4, NDE1, NDN, NDP, NDUFA1, NDUFA11, NDUFAF1, NDUFAF2, NDUFAF3, NDUFAF4, NDUFAF5,
NDUFB3, NDUFB9, NDUFS1, NDUFS2, NDUFS3, NDUFS4, NDUFS6, NDUFV1, NDUFV2, NEB, NECTIN1, NECTIN4, NEK1, NEK2, NELFA, NEU1, NEXMIF, NF1, NF2, NFIX, NFKB2, NFKBIA, NHEJ1, NHP2, NHS,
NIN, NIPAL4, NIPBL, NKX2-1, NKX2-5, NLRP1, NLRP12, NLRP3, NME8, NMNAT1, NOD2, NOG, NOP10, NOP56, NOTCH1, NOTCH2, NOTCH3, NPHP1, NPHP3, NPR2, NR2E3, NR5A1, NRAS, NRL, NRXN1,
NSD1, NSD2, NSDHL, NSMF, NSUN2, NTNG1, NTRK1, NUBPL, OBSL1, OCA2, OCLN, OCRL, ODAD1, ODAD2, ODAPH, OFD1, OGDH, OPHN1, OPTN, ORAI1, ORC1, ORC4, ORC6, OTX2, P2RY12,
P3H1, PABPN1, PAFAH1B1, PAH, PAK3, PALB2, PANK2, PARK7, PAX1, PAX2, PAX3, PAX6, PAX8, PAX9, PCARE, PCDH15, PCNA, PCNT, PCYT1A, PDE11A, PDE4D, PDE6A, PDE6B, PDE6D, PDE6G,
PDE8B, PDGFB, PDGFRB, PDHA1, PDHX, PDSS1, PDZD7, PEPD, PEX1, PEX10, PEX11B, PEX12, PEX13, PEX14, PEX16, PEX19, PEX2, PEX26, PEX3, PEX5, PEX6, PEX7, PGAP2, PGAP3, PGM1,
PGM3, PHC1, PHEX, PHF21A, PHF6, PHF8, PHGDH, PHOX2B, PHYH, PIEZO2, PIGA, PIGL, PIGN, PIGO, PIGT, PIGV, PIK3CA, PIK3R1, PIK3R2, PITX1, PITX2, PKHD1, PKP1, PLA2G6, PLAU,
PLCB4, PLCD1, PLCG2, PLEC, PLG, PLOD1, PLOD2, PLOD3, PLP1, PMM2, PNKD, PNKP, PNP, PNPLA1, PNPLA2, PNPLA6, PNPO, POC1A, POF1B, POLD1, POLE, POLG, POLG2, POLH, POLR1C,
POLR1D, POLR3A, POLR3B, POMGNT1, POMGNT2, POMK, POMT1, POMT2, POR, PORCN, POU1F1, PPARG, PPIB, PPM1B, PPP1R3A, PPP2R2B, PPT1, PQBP1, PRCD, PRDM16, PRDM5, PREPL, PRKAR1A, PRKCD, PRKCG,
PRKRA, PRNP, PROK2, PROKR2, PROM1, PROP1, PRPF3, PRPF31, PRPF4, PRPF6, PRPF8, PRPH2, PRPS1, PRRT2, PRRX1, PRTN3, PSAT1, PSMB8, PSMC3IP, PTCH1, PTCH2, PTDSS1, PTEN, PTF1A, PTH1R,
PTHLH, PTPN11, PTPN14, PTPN2, PTPN22, PTPRF, PTS, PUF60, PUS1, PXDN, PYCR1, QARS, QDPR, RAB18, RAB23, RAB33B, RAB39B, RAB3GAP1, RAB3GAP2, RAB40AL, RAD21, RAD50, RAD51C, RAF1, RAG1,
RAG2, RAI1, RAPSN, RARB, RARS2, RASGRP2, RAX, RB1, RBBP8, RBM10, RBM28, RBM8A, RBP3, RBPJ, RD3, RDH12, RECQL4, RELN, REN, RET, RETREG1, RFC2, RFX5, RFXANK, RFXAP,
RGR, RHBDF2, RHO, RIN2, RIPK4, RIT1, RLBP1, RMND1, RMRP, RNASEH2A, RNASEH2B, RNASEH2C, RNASET2, RNF135, RNF168, RNF216, RNU4ATAC, ROBO3, ROGDI, ROM1, ROR2, RP1, RP2, RP9, RPE65,
RPGR, RPGRIP1, RPGRIP1L, RPL11, RPL15, RPL21, RPL26, RPL35A, RPL5, RPS10, RPS17, RPS19, RPS24, RPS26, RPS29, RPS6KA3, RPS7, RSPH1, RSPH4A, RSPH9, RTEL1, RTTN, RUNX1, RUNX2, RXYLT1,
RYR1, SACK1H, SAG, SALL1, SALL4, SAMD9, SAMHD1, SAT1, SATB2, SBDS, SC5D, SCARB2, SCARF2, SCN1A, SCN4A, SCN9A, SCNN1A, SCNN1B, SCNN1G, SCP2, SDCCAG8, SDHB, SDHC, SDHD, SEC23A,
SELENON, SEMA3A, SEMA3E, SEMA4A, SEMA5A, SEPSECS, SEPTIN9, SERPING1, SERPINH1, SETBP1, SETD5, SF3B4, SGCE, SGSH, SH2B1, SH2D1A, SH3BP2, SH3PXD2B, SH3TC2, SHANK3, SHH, SHOC2, SHOX, SIL1, SIM1,
SIX1, SIX3, SIX5, SIX6, SKI, SKIC2, SKIC3, SLC12A6, SLC16A2, SLC17A5, SLC20A2, SLC24A4, SLC25A1, SLC25A19, SLC25A22, SLC25A4, SLC26A2, SLC26A4, SLC29A3, SLC2A1, SLC2A10, SLC34A3, SLC35A2, SLC35A3, SLC35C1,
SLC35D1, SLC37A4, SLC38A8, SLC39A13, SLC39A4, SLC3A1, SLC46A1, SLC52A2, SLC52A3, SLC5A5, SLC6A19, SLC6A8, SLC7A14, SLC9A6, SLCO2A1, SLCO5A1, SLURP1, SLX4, SMAD3, SMAD4, SMARCA2, SMARCA4, SMARCAL1, SMARCB1, SMARCE1,
SMC1A, SMC3, SMCHD1, SMN1, SMOC1, SMOC2, SMS, SNAI2, SNAP29, SNIP1, SNRNP200, SNRPE, SNRPN, SNX10, SNX3, SOBP, SOS1, SOST, SOX10, SOX11, SOX18, SOX2, SOX3, SOX9, SP110,
SP7, SPAG1, SPART, SPATA7, SPECC1L, SPEG, SPINK5, SPINT2, SPR, SPRED1, SPRY4, SPTAN1, SPTBN2, SRCAP, SRD5A3, SSTR5, ST14, ST3GAL5, STAC3, STAMBP, STAT1, STAT3, STAT4, STIL, STIM1,
STK11, STRA6, STRADA, STS, STT3A, STT3B, STUB1, SUCLA2, SUFU, SULF1, SUMF1, SUMO1, SUOX, SYN1, SYNE1, SYNGAP1, SYNJ1, SZT2, TAC3, TACR3, TAF2, TAFAZZIN, TAP1, TAP2, TAPBP,
TAT, TBC1D20, TBC1D24, TBC1D7, TBCE, TBL2, TBX1, TBX15, TBX2, TBX21, TBX22, TBX3, TBX4, TBX6, TBXAS1, TCF12, TCF3, TCF4, TCIRG1, TCN2, TCOF1, TCTN1, TCTN2, TCTN3, TECPR2,
TEK, TENM3, TERC, TERT, TET2, TFAP2A, TFAP2B, TG, TGFA, TGFB1, TGFB2, TGFB3, TGFBR1, TGFBR2, TGIF1, TGM1, TGM6, TH, THAP1, THOC6, THRA, THRB, TINF2, TK2, TLR4,
TMCO1, TMEM138, TMEM165, TMEM216, TMEM231, TMEM237, TMEM43, TMEM67, TMEM70, TNFRSF11A, TNFRSF11B, TNFRSF13B, TNFRSF13C, TNFRSF1A, TNFSF11, TNFSF12, TNNI2, TNNT3, TNXB, TOPORS, TOR1A, TP53, TP63, TPM2, TPM3,
TPO, TRAF3IP2, TRAF6, TRAPPC11, TRAPPC2, TRAPPC9, TREX1, TRHR, TRIM32, TRIM37, TRIP11, TRMT10A, TRPS1, TRPV3, TRPV4, TSC1, TSC2, TSEN34, TSEN54, TSHB, TSHR, TSPYL1, TTC8, TTI2, TTN,
TTPA, TUB, TUBA1A, TUBA8, TUBB, TUBB2B, TUBB3, TUBB4A, TUBG1, TUBGCP6, TUFM, TULP1, TWIST1, TWIST2, TYK2, UBA1, UBB, UBE2A, UBE3A, UBE3B, UBR1, UFD1, UMPS, UNC119, UNG,
UPB1, UPF3B, UQCC2, UROS, USB1, USH1C, USH1G, USH2A, USP9X, VANGL1, VARS2, VAX1, VCP, VDR, VIPAS39, VPS13A, VPS13B, VPS33B, VPS53, VRK1, VSX1, VSX2, VTI1A, VWF, WAS,
WASHC5, WDPCP, WDR11, WDR19, WDR35, WDR62, WDR72, WDR81, WHRN, WIPF1, WNK1, WNT10A, WNT3, WNT5A, WNT7A, WRAP53, WRN, WT1, WWOX, XPA, XPC, XYLT1, YAP1, YARS2, YWHAE,
ZBTB16, ZBTB18, ZBTB20, ZBTB24, ZC4H2, ZDHHC15, ZDHHC9, ZEB2, ZFPM2, ZIC2, ZMPSTE24, ZMYND10, ZNF335, ZNF423, ZNF469, ZNF513, ZNF592, ZSWIM6

Gene list: abnormality of head or neck
An abnormality of head and neck. (Human Phenotype Ontology, HP_0000152)
Link: http://compbio.charite.de/hpoweb/showterm?id=HP:0000152
